Transcription factor: Nkx2-1 (NK2 homeobox 1)
Species: Mus musculus
Database: TransmiR v3, ChIP-seq

Level 1: binding at a predicted promoter (198):
mmu-mir-5112, mmu-mir-6377, mmu-mir-8109, mmu-mir-12196, mmu-mir-7086, mmu-mir-5104b, mmu-mir-3066, mmu-mir-6949, mmu-mir-6352, mmu-mir-692-1, mmu-mir-6349, mmu-mir-7659, mmu-mir-3075, mmu-mir-12206, mmu-mir-7653, mmu-mir-16-1, mmu-mir-7671, mmu-mir-6955, mmu-mir-7075, mmu-mir-145a, mmu-mir-1191b, mmu-mir-194-1, mmu-mir-7027, mmu-mir-1945, mmu-mir-3154,
mmu-mir-203, mmu-mir-484, mmu-mir-5106, mmu-mir-99b, mmu-mir-7018, mmu-mir-7681, mmu-mir-6957, mmu-mir-1953, mmu-mir-6546, mmu-mir-6409, mmu-mir-3099, mmu-mir-3112, mmu-mir-6391, mmu-mir-7088, mmu-mir-6919, mmu-mir-7091, mmu-mir-7220, mmu-mir-5615-1, mmu-mir-6404, mmu-mir-8100, mmu-mir-6374, mmu-mir-3965, mmu-mir-688, mmu-mir-12191, mmu-mir-24-2,
mmu-mir-762, mmu-mir-20a, mmu-let-7c-2, mmu-mir-26a-1, mmu-mir-3089, mmu-mir-7237, mmu-mir-12205, mmu-mir-101c, mmu-mir-6911, mmu-mir-690, mmu-mir-12185, mmu-mir-143, mmu-mir-7216, mmu-mir-874, mmu-let-7b, mmu-mir-3086, mmu-mir-7677, mmu-mir-7011, mmu-let-7g, mmu-mir-3473e, mmu-mir-6937, mmu-mir-497b, mmu-mir-12202, mmu-mir-7116, mmu-mir-3084-2,
mmu-mir-449b, mmu-mir-23b, mmu-mir-27b, mmu-mir-7072, mmu-mir-6930, mmu-mir-804, mmu-mir-1946b, mmu-mir-5624, mmu-mir-7057, mmu-mir-7044, mmu-mir-7662, mmu-mir-6969, mmu-mir-1983, mmu-mir-6921, mmu-mir-7688, mmu-mir-6922, mmu-mir-199b, mmu-mir-7657, mmu-mir-27a, mmu-mir-3473d, mmu-mir-7048, mmu-mir-378c, mmu-mir-6346, mmu-mir-1941, mmu-mir-6926,
mmu-mir-5623, mmu-mir-7668, mmu-mir-8105, mmu-mir-9-3, mmu-mir-8099-1, mmu-mir-345, mmu-mir-208b, mmu-mir-6419, mmu-mir-12188, mmu-let-7e, mmu-mir-7678, mmu-mir-1904, mmu-mir-218-2, mmu-mir-7212, mmu-mir-7019, mmu-mir-6956, mmu-mir-17, mmu-mir-6982, mmu-mir-12201, mmu-mir-7085, mmu-mir-12197, mmu-mir-12192, mmu-mir-6977, mmu-mir-7043, mmu-mir-125a,
mmu-mir-6951, mmu-mir-1970c, mmu-mir-5620, mmu-mir-3065, mmu-mir-879, mmu-mir-6539, mmu-mir-7219, mmu-mir-1190, mmu-mir-6236, mmu-mir-7233, mmu-mir-130c, mmu-mir-6345, mmu-mir-12180, mmu-mir-8113, mmu-mir-1962, mmu-mir-18a, mmu-mir-6405, mmu-mir-15a, mmu-mir-5119, mmu-mir-695, mmu-mir-1970b, mmu-mir-19a, mmu-mir-12182, mmu-mir-3083, mmu-mir-7118,
mmu-mir-1251, mmu-mir-125b-1, mmu-mir-582, mmu-mir-135a-2, mmu-mir-335, mmu-mir-378b, mmu-mir-6927, mmu-mir-713, mmu-mir-7666, mmu-mir-1942, mmu-mir-342, mmu-mir-92a-1, mmu-mir-24-1, mmu-mir-6940, mmu-mir-7650, mmu-mir-19b-1, mmu-mir-6902, mmu-mir-339, mmu-mir-344i, mmu-mir-12194, mmu-mir-6369, mmu-mir-691, mmu-mir-6376, mmu-mir-5131, mmu-mir-138-2,
mmu-mir-7012, mmu-mir-7658, mmu-mir-7214, mmu-mir-215, mmu-mir-23a, mmu-mir-702, mmu-mir-8111, mmu-mir-12193, mmu-mir-7b, mmu-mir-3083b, mmu-mir-5627, mmu-mir-28a, mmu-mir-7240, mmu-mir-9768, mmu-mir-3073b, mmu-mir-5136, mmu-mir-3079, mmu-mir-802, mmu-mir-7055, mmu-mir-449a, mmu-mir-449c, mmu-mir-7073, mmu-mir-6933

Level 2: binding at a promoter supported by high-throughput data (305):
mmu-let-7a-1, mmu-let-7a-2, mmu-let-7c-1, mmu-let-7d, mmu-let-7f-1, mmu-let-7f-2, mmu-mir-100, mmu-mir-103-1, mmu-mir-103-2, mmu-mir-106b, mmu-mir-107, mmu-mir-1191a, mmu-mir-1192, mmu-mir-1199, mmu-mir-1247, mmu-mir-1249, mmu-mir-125b-2, mmu-mir-128-1, mmu-mir-1291, mmu-mir-1306, mmu-mir-130a, mmu-mir-141, mmu-mir-146b, mmu-mir-148a, mmu-mir-148b,
mmu-mir-15b, mmu-mir-16-2, mmu-mir-181a-2, mmu-mir-181b-2, mmu-mir-1839, mmu-mir-186, mmu-mir-188, mmu-mir-1893, mmu-mir-1894, mmu-mir-1898, mmu-mir-1902, mmu-mir-190a, mmu-mir-191, mmu-mir-1927, mmu-mir-1929, mmu-mir-1933, mmu-mir-1938, mmu-mir-193a, mmu-mir-1947, mmu-mir-1950, mmu-mir-1951, mmu-mir-1955, mmu-mir-1956, mmu-mir-1958, mmu-mir-1960,
mmu-mir-1964, mmu-mir-1981, mmu-mir-1982, mmu-mir-1b, mmu-mir-200a, mmu-mir-200b, mmu-mir-200c, mmu-mir-205, mmu-mir-207, mmu-mir-210, mmu-mir-2139, mmu-mir-219b, mmu-mir-21a, mmu-mir-22, mmu-mir-25, mmu-mir-26a-2, mmu-mir-26b, mmu-mir-29b-2, mmu-mir-29c, mmu-mir-301a, mmu-mir-3057, mmu-mir-3060, mmu-mir-3061, mmu-mir-3064, mmu-mir-3068,
mmu-mir-3069, mmu-mir-3076, mmu-mir-3077, mmu-mir-3082, mmu-mir-3084-1, mmu-mir-3087, mmu-mir-3091, mmu-mir-3092, mmu-mir-3094, mmu-mir-3095, mmu-mir-30a, mmu-mir-30c-1, mmu-mir-30c-2, mmu-mir-30d, mmu-mir-30e, mmu-mir-3101, mmu-mir-3102, mmu-mir-3104, mmu-mir-3105, mmu-mir-3109, mmu-mir-3113, mmu-mir-320, mmu-mir-33, mmu-mir-331, mmu-mir-340,
mmu-mir-343, mmu-mir-3473g, mmu-mir-350, mmu-mir-3535, mmu-mir-3569, mmu-mir-3572, mmu-mir-3618, mmu-mir-362, mmu-mir-3971, mmu-mir-425, mmu-mir-429, mmu-mir-491, mmu-mir-499, mmu-mir-500, mmu-mir-501, mmu-mir-5046, mmu-mir-5104, mmu-mir-5107, mmu-mir-5113, mmu-mir-5116, mmu-mir-5121, mmu-mir-5122, mmu-mir-5123, mmu-mir-5124a, mmu-mir-5125,
mmu-mir-5128, mmu-mir-5130, mmu-mir-5133, mmu-mir-5134, mmu-mir-532, mmu-mir-546, mmu-mir-5616, mmu-mir-5618, mmu-mir-5619, mmu-mir-5621, mmu-mir-5622, mmu-mir-5625, mmu-mir-5710, mmu-mir-6241, mmu-mir-6359, mmu-mir-6364, mmu-mir-6371, mmu-mir-6392, mmu-mir-6398, mmu-mir-6399, mmu-mir-6400, mmu-mir-6402, mmu-mir-6407, mmu-mir-6418, mmu-mir-6516,
mmu-mir-6541, mmu-mir-664, mmu-mir-671, mmu-mir-676, mmu-mir-677, mmu-mir-678, mmu-mir-686, mmu-mir-6897, mmu-mir-6899, mmu-mir-6900, mmu-mir-6901, mmu-mir-6904, mmu-mir-6905, mmu-mir-6907, mmu-mir-6910, mmu-mir-6913, mmu-mir-6916, mmu-mir-6917, mmu-mir-6925, mmu-mir-6928, mmu-mir-6929, mmu-mir-6931, mmu-mir-6934, mmu-mir-6938, mmu-mir-6942,
mmu-mir-6943, mmu-mir-6945, mmu-mir-6946, mmu-mir-6947, mmu-mir-6948, mmu-mir-6952, mmu-mir-6954, mmu-mir-6958, mmu-mir-6959, mmu-mir-6960, mmu-mir-6962, mmu-mir-6964, mmu-mir-6965, mmu-mir-6966, mmu-mir-6967-1, mmu-mir-6967-2, mmu-mir-6968, mmu-mir-697, mmu-mir-6970, mmu-mir-6971, mmu-mir-6975, mmu-mir-6976, mmu-mir-6984, mmu-mir-6985, mmu-mir-6987,
mmu-mir-6988, mmu-mir-6990, mmu-mir-6992, mmu-mir-6993, mmu-mir-6994, mmu-mir-6995, mmu-mir-6997, mmu-mir-6998, mmu-mir-6999, mmu-mir-700, mmu-mir-7000, mmu-mir-7001, mmu-mir-7003, mmu-mir-7005, mmu-mir-7008, mmu-mir-7009, mmu-mir-701, mmu-mir-7013, mmu-mir-7015, mmu-mir-7017, mmu-mir-7020, mmu-mir-7022, mmu-mir-7024, mmu-mir-7026, mmu-mir-7028,
mmu-mir-7031, mmu-mir-7034, mmu-mir-7035, mmu-mir-7036a, mmu-mir-7036b, mmu-mir-7037, mmu-mir-7038, mmu-mir-704, mmu-mir-7041, mmu-mir-7042, mmu-mir-7046, mmu-mir-7049, mmu-mir-705, mmu-mir-7051, mmu-mir-7052, mmu-mir-7053, mmu-mir-7054, mmu-mir-7059, mmu-mir-7060, mmu-mir-7061, mmu-mir-7063, mmu-mir-7065, mmu-mir-7067, mmu-mir-7068, mmu-mir-707,
mmu-mir-7074, mmu-mir-7079, mmu-mir-7081, mmu-mir-7082, mmu-mir-7084, mmu-mir-7089, mmu-mir-709, mmu-mir-7090, mmu-mir-711, mmu-mir-7115, mmu-mir-7119, mmu-mir-719, mmu-mir-721, mmu-mir-7213, mmu-mir-7225, mmu-mir-7227, mmu-mir-7236, mmu-mir-7238, mmu-mir-744, mmu-mir-761, mmu-mir-7646, mmu-mir-7647, mmu-mir-7648, mmu-mir-7649, mmu-mir-7651,
mmu-mir-7652, mmu-mir-7655, mmu-mir-7663, mmu-mir-7665, mmu-mir-7669, mmu-mir-7670, mmu-mir-7672, mmu-mir-7674, mmu-mir-7675, mmu-mir-7682, mmu-mir-7687, mmu-mir-7a-1, mmu-mir-8092, mmu-mir-8093, mmu-mir-8094, mmu-mir-8098, mmu-mir-8101, mmu-mir-8102, mmu-mir-8103, mmu-mir-8106, mmu-mir-8107, mmu-mir-8114, mmu-mir-8118, mmu-mir-872, mmu-mir-877,
mmu-mir-92b, mmu-mir-93, mmu-mir-9769, mmu-mir-98, mmu-mir-99a
